Organism: Caenorhabditis elegans
Source: Gene Ontology annotations
Aspect: cellular component
Evidence codes: IBA biological aspect of ancestor

Genes annotated directly (1):
- stg-1 (STarGazin (mammalian calcium channel) homolog): part of, IBA

GO term: AMPA glutamate receptor complex
An assembly of four or five subunits which form a structure with an extracellular N-terminus and a large loop that together form the ligand binding domain. The C-terminus is intracellular. The ionotropic glutamate receptor complex itself acts as a ligand gated ion channel; on binding glutamate, charged ions pass through a channel in the center of the receptor complex. The AMPA receptors mediate fast synaptic transmission in the CNS and are composed of subunits GluR1-4, products from separate genes. These subunits have an extracellular N-terminus and an intracellular C-terminus.
Identifier: GO:0032281
Synonyms: alpha-amino-3-hydroxy-5-methyl-4-isoxazolepropionic acid selective glutamate receptor complex; AMPA-selective glutamate receptor complex
Parent terms: is a ionotropic glutamate receptor complex
